Compound: Octane-1,8-Diyl Disulfamate
Species: Homo sapiens
Database: DSigDB
Evidence: Therapeutic Target Database

Inhibitor (5):
CA6, CA12, CA2, CA14, CA4
